Gene set: Signaling by PDGF
Species: Homo sapiens
Database: Enrichr library BioPlanet 2019
Set type: genes taking part in a curated pathway
Resource: https://tripod.nih.gov/bioplanet/

Genes (122):
ADCY1, ADCY2, ADCY3, ADCY4, ADCY5, ADCY6, ADCY7, ADCY8, ADCY9, AKT1, AKT1S1, AKT2, AKT3, BAD, BCAR1, CALM1, CAMK4, CASP9, CDK1, CDKN1A, CDKN1B, CHUK, COL1A1, COL1A2, COL2A1,
COL3A1, COL4A1, COL4A2, COL4A3, COL4A4, COL4A5, COL5A1, COL5A2, COL6A1, COL6A2, COL6A3, COL6A5, COL6A6, COL9A1, COL9A2, COL9A3, CREB1, CRK, CRKL, FOXO1, FOXO3, FOXO4, FURIN, GRB2, GRB7,
GRK2, GSK3A, GSK3B, HRAS, ITPR1, ITPR2, ITPR3, KRAS, MAP2K1, MAP2K2, MAPK1, MAPK3, MAPKAP1, MDM2, MLST8, MTOR, NCK1, NCK2, NR4A1, NRAS, PDE1A, PDE1B, PDE1C, PDGFA, PDGFB,
PDGFC, PDGFD, PDGFRA, PDGFRB, PDPK1, PHLPP1, PIK3CA, PIK3CB, PIK3R1, PIK3R2, PLAT, PLCG1, PLG, PRKACA, PRKACB, PRKACG, PRKAR1A, PRKAR1B, PRKAR2A, PRKAR2B, PRKCA, PRKCD, PRKCE, PRKCG, PTEN,
PTPN11, RAF1, RAPGEF1, RASA1, RICTOR, RPS6KB2, SOS1, SPP1, SRC, STAT1, STAT3, STAT5A, STAT5B, STAT6, THBS1, THBS2, THBS3, THBS4, THEM4, TRIB3, TSC2, YWHAB
